Organism: Homo sapiens
Source: Rat Genome Database disease ontology annotations
Evidence codes: IAGP association of genotype and phenotype

Genes annotated directly (1):
- DNAJC6 (DnaJ heat shock protein family (Hsp40) member C6): IAGP from ClinVar; IAGP from OMIM; IAGP from ClinVar PMID:16199547; 10 more

Disease: Parkinson's disease 19A
An early-onset Parkinson's diseas that has material basis in homozygous mutation in the DNAJC6 gene on chromosome 1p31.
Identifier: DOID:0060891
Synonyms: juvenile onset Parkinson's disease 19A; juvenile onset Parkinson disease 19A; PARK19A; Parkinson's disease 19, juvenile-onset; Parkinson disease 19, juvenile-onset
Parent terms: is a autosomal recessive disease; is a early-onset Parkinson's disease
